synaptic transmission, cholinergic
Canis lupus familiaris, Gene Ontology annotations

The vesicular release of acetylcholine from a presynapse, across a chemical synapse, the subsequent activation of dopamine receptors at the postsynapse of a target cell (neuron, muscle, or secretory cell) and the effects of this activation on the postsynaptic membrane potential and ionic composition of the postsynaptic cytosol. This process encompasses both spontaneous and evoked release of neurotransmitter and all parts of synaptic vesicle exocytosis. Evoked transmission starts with the arrival of an action potential at the presynapse.

Identifier: GO:0007271
Synonyms: cholinergic synaptic transmission
Parent terms: is a chemical synaptic transmission
Aspect: biological process
Evidence codes: IBA biological aspect of ancestor; IEA electronic annotation

Genes annotated directly (2):
- ANXA9 (annexin A9): involved in, IEA
- RIC3 (RIC3 acetylcholine receptor chaperone): involved in, IEA

Genes annotated directly: involved in, IBA (12):
CHRNA1, CHRNA10, CHRNA2, CHRNA3, CHRNA5, CHRNA6, CHRNA7, CHRNA9, CHRNB3, CHRNB4, CHRND, CHRNG

Genes annotated directly: involved in, IBA; IEA (5):
- CHRNA4 (cholinergic receptor nicotinic alpha 4 subunit)
- RAPSN (receptor associated protein of the synapse)
- CHRNB2 (cholinergic receptor nicotinic beta 2 subunit)
- CHRNB1 (cholinergic receptor nicotinic beta 1 subunit)
- SLC5A7 (solute carrier family 5 member 7)
